# regulation of triglyceride biosynthetic process (GO:0010866)

Organism: Mus musculus
Source: miEAA, GO Annotations indirect mature

microRNAs (16):
- mmu-let-7b-5p
- mmu-miR-1195
- mmu-miR-1199-5p
- mmu-miR-139-5p
- mmu-miR-1896
- mmu-miR-298-5p
- mmu-miR-3082-5p
- mmu-miR-3089-5p
- mmu-miR-451a
- mmu-miR-5135
- mmu-miR-693-3p
- mmu-miR-706
- mmu-miR-709
- mmu-miR-759
- mmu-miR-804
- mmu-miR-9-5p
